Burn-Mckeown syndrome
Homo sapiens, Enrichr library Rare Diseases AutoRIF ARCHS4 Predictions

Set type: genes associated with a disease
Resource: https://amp.pharm.mssm.edu/geneshot/

Genes (200):
IPO4, MRPL51, TOMM5, EIF5A, RPS5, RPS10, PHB1, MRTO4, EBNA1BP2, MTHFD1, MDH2, RNASEH2A, HSD17B10, MRPL4, GAPDH, STRA13, NDUFS5, STIP1, FEN1, SLIRP, PSMB6, PRELID1, PGAM1, CCDC137, TOMM6,
PPIA, POC1A, C1QBP, TIMM13, MAD2L2, PSMB2, ATP5MC1, RCC2, NME2, XRCC6, PSMB7, COX5A, APRT, MCM4, RFC2, SNRPD3, NDUFS6, PAICS, EIF6, TRIM28, NUDC, NPM1, DTYMK, RPL39L, UQCRH,
SIVA1, SIGMAR1, HNRNPC, SSBP1, PUF60, CDC6, POLD2, SLC39A1, COX6A1, PARK7, STOML2, MRPL20, TK1, POLR2F, MRPS2, CDC20, SNRPC, SNRPB, CDCA5, PDCD5, AURKAIP1, PSME3, SEPHS1, GRWD1, TUBG1,
PSMG1, MRPL11, CENPW, WDR18, PRPS1, TRMT112, MRPS7, GINS2, HNRNPM, CCT6A, PSMC5, POP7, DCTPP1, CCT5, HNRNPAB, GPATCH4, TUFM, RPL8, SNRPA1, MCM3, ATIC, MYBL2, PSMC3, UBE2S, CCT4,
PLK1, TOMM40, HSPD1, SNRPA, MRPL14, MCM2, PKMYT1, MRPS15, ADISSP, MRPL37, MRPL28, POLR2E, FBL, H2AZ1, ADRM1, CCDC124, WDR5, THOC3, GMNN, SSRP1, SNU13, MTFP1, BTF3, RFC3, ARMC6,
CD320, RCC1, PPM1G, NDUFAB1, SNRNP25, NME1, PA2G4, IMPDH2, CCDC86, LSM7, MCM5, RAN, TIMCC, CTPS1, AHCY, COA4, FARSA, MRPL21, PTBP1, PARP1, ERH, NHP2, PSMA7, PSMD8, MIF,
RRP9, MRPS24, HNRNPF, PES1, GADD45GIP1, PRMT1, RRS1, PRMT5, NAA10, CYC1, WDR77, TCOF1, CKS1B, MRPS34, LSM4, CCT7, PSMD4, TIMM23, NPM3, EIF4EBP1, TOMM22, NOLC1, RUVBL2, MCM7, RPS15,
ILF2, RUVBL1, TRIP13, RANBP1, SRM, ATP5MF, SAE1, AURKB, RPL35, CDC25A, SNRPD2, BANF1, ZWINT, CCT3, TRAP1, PSMB1, IFRD2, E2F1, TSR1, LDHB, MRPL12, PRDX1, TYMS, UNG, EIF3I
